Organism: Mus musculus
Source: Alliance of Genome Resources disease annotations
Evidence codes: IEA electronic annotation

Associated genes (2):
- Tnpo1 (transportin 1): implicated via orthology, IEA based on Tnpo (Dme)
- Tnpo2 (transportin 2 (importin 3, karyopherin beta 2b)): implicated via orthology, IEA based on TNPO2 (Hsa), Tnpo (Dme)

Disease: intellectual developmental disorder with hypotonia, impaired speech, and dysmorphic facies
An autosomal dominant intellectual developmental disorder that is characterized by global developmental delay with impaired intellectual development and poor or absent speech, hypotonia, ophthalmologic abnormalities, and nonspecific dysmorphic features, and that has material basis in heterozygous mutation in the TNPO2 gene on chromosome 19p13.
Identifier: DOID:0081262
Synonyms: IDDHISD; TNPO2-related condition
Parent terms: is a autosomal dominant intellectual developmental disorder; is a Facies; is a Language Development Disorders; is a Muscle Hypotonia
